GO term: axonemal dynein complex
Species: Xenopus tropicalis
Database: Gene Ontology annotations
Description: A dynein complex found in eukaryotic cilia and flagella; the motor domain heads interact with adjacent microtubules to generate a sliding force which is converted to a bending motion.
Identifier: GO:0005858
Parent terms: is a dynein complex; part of axoneme
Child terms with annotated genes: inner dynein arm (1); outer dynein arm (3)
Aspect: cellular component
Evidence codes: IBA biological aspect of ancestor; IEA electronic annotation

Genes annotated directly (2):
- dnai4 (dynein axonemal intermediate chain 4): part of, IBA
- dync2h1 (dynein, cytoplasmic 2, heavy chain 1): part of, IBA

Genes annotated directly: part of, IEA (8):
dnah10, dnah12, dnah2, dnah3, dnah7, drc1, drc2, LOC100490346

Further genes annotated to more specific terms (4):
- dnai1 (dynein, axonemal, intermediate chain 1)
- dnaaf19 (dynein axonemal assembly factor 19)
- dnai2 (dynein axonemal intermediate chain 2)
- dnai3 (dynein axonemal intermediate chain 3)
